Organism: Homo sapiens
Source: MSigDB 2026.2.Hs, GO biological process

Members (31):
- NT5C (5', 3'-nucleotidase, cytosolic)
- DCTD (dCMP deaminase)
- RRM2 (ribonucleotide reductase regulatory subunit M2)
- DPYD (dihydropyrimidine dehydrogenase)
- NT5M (5',3'-nucleotidase, mitochondrial)
- DCTPP1 (dCTP pyrophosphatase 1)
- TK1 (thymidine kinase 1)
- MBD4 (methyl-CpG binding domain 4, DNA glycosylase)
- RRM1 (ribonucleotide reductase catalytic subunit M1)
- DPYS (dihydropyrimidinase)
- NT5C3A (5'-nucleotidase, cytosolic IIIA)
- OGG1 (8-oxoguanine DNA glycosylase)
- TYMS (thymidylate synthetase)
- TDG (thymine DNA glycosylase)
- NME3 (NME/NM23 nucleoside diphosphate kinase 3)
- UNG (uracil DNA glycosylase)
- SMUG1 (single-strand-selective monofunctional uracil-DNA glycosylase 1)
- TYMP (thymidine phosphorylase)
- DUT (deoxyuridine triphosphatase)
- CDADC1 (cytidine and dCMP deaminase domain containing 1)
- SHMT1 (serine hydroxymethyltransferase 1)
- UPB1 (beta-ureidopropionase 1)
- CMPK2 (cytidine/uridine monophosphate kinase 2)
- NEIL1 (nei like DNA glycosylase 1)
- UPP2 (uridine phosphorylase 2)
- LINC03106 (long independently transcribed non-coding RNA 3106)
- DTYMK (deoxythymidylate kinase)
- UPP1 (uridine phosphorylase 1)
- CDA (cytidine deaminase)
- NTHL1 (nth like DNA glycosylase 1)
- NEIL2 (nei like DNA glycosylase 2)

Set: GOBP_PYRIMIDINE_DEOXYRIBONUCLEOTIDE_METABOLIC_PROCESS
pyrimidine deoxyribonucleotide metabolic process
Exact source: GO:0009219
